duplication of ductus venosus
Mus musculus, Mouse Genome Informatics, Mammalian Phenotype annotations of single-gene genotypes

duplication of the embryonic connection between the portal vein and inferior vena cava formed by the left umbilical vein that allows oxygenated blood to bypass the developing liver during the time when this connection is normally open; this normally closes during develpment to adulthood

Identifier: MP:0013879
Synonyms: double ductus venosus
Parent terms: is a abnormal ductus venosus morphology

Genes whose perturbation gives this phenotype (3):
- Tcf7l2 (transcription factor 7 like 2, T cell specific, HMG box): Tcf7l2<tm1a(EUCOMM)Wtsi>/Tcf7l2<tm1a(EUCOMM)Wtsi>
- Brd2 (bromodomain containing 2): Brd2<em1(IMPC)Wtsi>/Brd2<em1(IMPC)Wtsi>
- Smg9 (SMG9 nonsense mediated mRNA decay factor): Smg9<tm1b(EUCOMM)Wtsi>/Smg9<tm1b(EUCOMM)Wtsi>
